microRNA set: negative regulation of astrocyte differentiation
Species: Homo sapiens
Database: miEAA, miRPathDB GO Biological process mature

microRNAs (5):
hsa-miR-9-5p, hsa-miR-27a-3p, hsa-miR-27b-3p, hsa-miR-3617-5p, hsa-miR-641
